# Q09636

Organism: Caenorhabditis elegans
Source: GTRD 18.06
Method: at least one ChIP-seq meta-cluster of the factor in the promoter, -1000 to +100 bp from the transcription start site

Bound genes (1957):
21ur-10121, 21ur-10291, 21ur-10364, 21ur-10433, 21ur-10524, 21ur-10547, 21ur-10581, 21ur-10648, 21ur-10734, 21ur-10851, 21ur-10890, 21ur-10901, 21ur-10927, 21ur-11069, 21ur-11090, 21ur-11151, 21ur-11152, 21ur-11431, 21ur-11474, 21ur-11493, 21ur-11559, 21ur-11604, 21ur-11705, 21ur-11848, 21ur-12080,
21ur-12119, 21ur-12120, 21ur-12205, 21ur-12279, 21ur-12386, 21ur-12468, 21ur-12496, 21ur-1261, 21ur-12668, 21ur-12719, 21ur-12729, 21ur-12740, 21ur-12748, 21ur-12798, 21ur-12807, 21ur-12875, 21ur-12945, 21ur-12994, 21ur-12998, 21ur-13, 21ur-13186, 21ur-13201, 21ur-13256, 21ur-13301, 21ur-13318,
21ur-13331, 21ur-13371, 21ur-13468, 21ur-1357, 21ur-13616, 21ur-13651, 21ur-13751, 21ur-138, 21ur-13889, 21ur-14023, 21ur-14027, 21ur-14129, 21ur-14318, 21ur-14482, 21ur-14492, 21ur-14513, 21ur-14806, 21ur-14817, 21ur-15028, 21ur-15210, 21ur-1645, 21ur-1661, 21ur-168, 21ur-178, 21ur-189,
21ur-1984, 21ur-2031, 21ur-206, 21ur-2138, 21ur-2162, 21ur-220, 21ur-2239, 21ur-2361, 21ur-2469, 21ur-2485, 21ur-2722, 21ur-2893, 21ur-3210, 21ur-3341, 21ur-3369, 21ur-3510, 21ur-3542, 21ur-3718, 21ur-3774, 21ur-3824, 21ur-3901, 21ur-3962, 21ur-3995, 21ur-4042, 21ur-4100,
21ur-4109, 21ur-4180, 21ur-4225, 21ur-4340, 21ur-4352, 21ur-4427, 21ur-4440, 21ur-4887, 21ur-5035, 21ur-5629, 21ur-5791, 21ur-5867, 21ur-5998, 21ur-6072, 21ur-6356, 21ur-6404, 21ur-6544, 21ur-6602, 21ur-6618, 21ur-6650, 21ur-6692, 21ur-673, 21ur-6736, 21ur-6749, 21ur-6886,
21ur-7280, 21ur-7304, 21ur-7318, 21ur-7484, 21ur-7490, 21ur-7600, 21ur-7680, 21ur-7810, 21ur-7860, 21ur-81, 21ur-8108, 21ur-8182, 21ur-8200, 21ur-8209, 21ur-8450, 21ur-8451, 21ur-8477, 21ur-8564, 21ur-8587, 21ur-8602, 21ur-865, 21ur-8653, 21ur-8766, 21ur-8796, 21ur-8832,
21ur-8837, 21ur-8851, 21ur-8859, 21ur-8889, 21ur-8907, 21ur-8976, 21ur-9015, 21ur-9115, 21ur-926, 21ur-9319, 21ur-944, 21ur-9533, 21ur-9650, 21ur-9826, 21ur-9930, aagr-1, aagr-2, abhd-3.2, acbp-1, acdh-11, acl-1, acl-6, acox-1.1, acox-3, acs-14,
acs-2, acs-7, act-1, act-2, act-5, adh-5, adk-1, adr-1, adt-2, aex-4, agt-2, AH9.7, ahcy-1, ahsa-1, aip-1, aipl-1, air-1, aka-1, akt-2, alg-2, alg-5, algn-5, alh-1, alh-3, alh-8,
ant-1.2, apb-1, apm-1, app-1, aprt-1, aps-1, aqp-1, aqp-10, arf-1, arf-5, ari-1.4, arp-11, arrd-21, arv-1, asah-1, asb-2, ash-2, asna-2, asp-5, atad-3, atf-6, atg-16.1, atg-9, atp-1, atp-2,
attf-2, atx-2, B0034.15, B0035.3, B0228.t1, B0272.4, B0303.4, B0303.7, B0361.11, B0361.13, B0361.9, B0393.10, B0393.12, B0395.3, B0410.3, B0432.10, B0491.6, B0507.3, B0546.4, baf-1, bath-36, bath-40, bath-42, bbln-1, bcl-7,
bmy-1, bop-1, bra-1, bre-1, bre-4, btbd-10, btf-1, bud-31, C01F6.13, C01G10.7, C02B10.4, C03A3.2, C03B1.13, C04A11.2, C04A2.16, C04C11.8, C04G6.2, C05C10.3, C05H8.3, C06A1.9, C06A5.3, C06A6.9, C06B3.6, C06B3.7, C06B8.15,
C06B8.7, C06B8.t3, C06E7.92, C06G1.t1, C07A12.19, C07A9.14, C07A9.9, C07B5.8, C07D8.6, C08D8.3, C08D8.6, C08E8.12, C08F8.13, C08F8.9, C09B7.2, C09G1.2, C09H10.11, C09H10.13, C12D12.1, C14B1.2, C14F11.14, C14F5.10, C14F5.11, C15B12.2, C15C6.3,
C15C7.12, C15F1.15, C16B8.t2, C16B8.t3, C16D9.10, C16D9.11, C16D9.13, C16H3.3, C16H3.6, C16H3.t1, C17C3.1, C17C3.22, C17C3.23, C17F4.7, C17G10.12, C17G10.14, C17H12.2, C17H12.32, C17H12.35, C18A11.13, C18A3.12, C18A3.14, C18B12.4, C18B12.9, C18B2.4,
C18B2.5, C18B2.8, C18C4.17, C18D11.3, C18E9.5, C24H11.13, C24H11.2, C24H11.t1, C24H12.4, C26B2.12, C26B2.7, C26D10.4, C26F1.13, C26F1.14, C26F1.3, C27A2.10, C27A2.t1, C27F2.9, C29E4.15, C29F3.7, C29F7.2, C29F7.t3, C30E1.9, C30F12.4, C30G12.9,
C32D5.11, C33A11.2, C33A12.3, C33A12.4, C33F10.16, C33G3.12, C33G3.t2, C34B7.1, C34C12.2, C34D10.1, C34E10.10, C34G6.13, C35B1.2, C35B8.3, C36A4.12, C36B1.16, C36E8.11, C37H5.15, C37H5.16, C37H5.5, C39F7.5, C39F7.7, C41C4.14, C42D4.13, C42D4.17,
C42D8.14, C42D8.t1, C43G2.30, C43G2.t1, C44C10.11, C44C11.3, C44C11.5, C45B11.8, C45B11.9, C46F11.7, C46F11.8, C47C12.8, C47E8.4, C49A9.10, C49H3.14, C49H3.3, C50B6.3, C50H2.13, C51E3.10, C51E3.12, C52B11.5, C52B9.4, C52E4.14, C52E4.8, C53B7.8,
C54C6.9, C54D2.14, C54E4.10, C54G10.1, C54G7.11, C55A6.1, C55A6.10, C56C10.14, C56C10.15, calu-1, cap-2, catp-7, cav-2, cbp-1, cbpl-1, ccch-3, cccp-1, ccm-3, cct-1, cct-8, cdap-2, cdc-14, cdc-48.1, cdd-1, cdk-7,
cdo-1, cebp-1, ced-5, ceh-38, ceh-99, cept-2, cert-1, cest-25, cfim-1, cgt-3, chd-7, chk-1, cids-2, citk-2, clc-1, clec-126, clec-150, clec-170, clec-57, clhm-1, clic-1, clp-4, cls-2, clsp-1, clu-1,
cmtr-1, cmtr-2, cnc-8, cnk-1, cnnm-2, cnt-1, coa-4, cogc-2, cogc-3, cogc-6, col-38, col-63, copa-1, copb-2, copd-1, copz-1, cox-4, cox-5A, cox-5B, cox-6B, cox-6C, cpf-2, cpn-3, cpna-5, cpr-3,
cpr-4, cpr-9, cpsf-1, cpt-2, cpz-2, crh-1, crt-1, csc-1, csn-1, ctf-4, cts-1, cua-1, cup-2, cwf-19L2, cyb-1, cyc-1, cyc-2.1, cyd-1, cye-1, cyn-3, cyn-4, cyn-5, cyn-7, cyp-13A2, cysl-2,
czw-1, D1022.4, D1053.2, D1054.18, D1054.5, D2021.5, D2021.6, D2030.2, D2096.14, dad-1, daf-16, daf-22, dagl-2, dao-5, dap-1, dbt-1, dcn-1, dcs-1, dct-16, dct-18, ddo-2, ddp-1, ddx-17, deb-1, dgat-2,
dhhc-1, dhhc-7, dhrs-4, dhs-28, dhs-3, dib-1, din-1, disl-2, DL2.1, DL2.2, dlc-1, dld-1, dlk-1, dnbp-1, dnc-2, dnj-10, dnj-14, dnj-20, dnj-23, dnj-29, dnj-9, dnpp-1, dnsn-1, dot-1.1, dpf-3,
dpm-3, dpsm-1, dpy-20, dpyd-1, drr-2, dsh-2, dyn-1, E03E2.t1, E04F6.6, eas-1, eat-17, ech-1.2, ecps-1, edc-4, eef-1A.1, eef-1A.2, eef-1G, eef-2, eel-1, eelo-2, efl-1, egg-5, egl-21, egl-30, egl-4,
egl-44, ego-2, eif-2Bbeta, eif-3.B, eif-3.C, eif-3.J, ekl-4, elo-1, elof-1, elt-2, emb-1, emc-6, emr-1, emre-1, enpl-1, eor-1, eor-2, epc-1, epg-9, ergi-3, ero-1, erp-44.1, evl-14, exoc-7, F01D4.5,
F01D5.12, F01D5.14, F01G12.15, F01G12.t1, F01G4.6, F02D10.11, F02D10.12, F02D10.t2, F07A11.10, F07A11.15, F07F6.2, F07H5.5, F08F3.12, F08F3.8, F08G12.3, F08G2.10, F08G2.13, F08G2.4, F08G2.5, F08H9.11, F09A5.11, F09E10.10, F09E10.14, F09E5.11, F09E5.18,
F09E5.22, F09E5.3, F09E5.9, F09F7.6, F09G2.14, F09G2.2, F10C1.16, F10C1.t1, F10E9.4, F10E9.5, F10E9.7, F12F6.13, F12F6.14, F13A7.14, F13D11.13, F13D11.9, F13H10.3, F13H6.15, F13H6.18, F13H8.2, F14E5.2, F15G9.8, F15G9.t1, F15G9.t2, F16A11.13,
F16B12.6, F16G10.6, F17C11.15, F17E5.2, F17H10.1, F17H10.2, F17H10.8, F17H10.t1, F18E3.13, F18G5.6, F19B2.5, F20D1.3, F20D12.10, F20D12.12, F20G2.7, F21C10.10, F21C10.3, F21D5.3, F21D5.7, F22D3.4, F22D3.7, F22F1.6, F22F1.9, F22F1.t7, F22F7.7,
F22G12.t1, F25D1.11, F25D7.11, F25D7.9, F25E5.1, F25E5.8, F26E4.14, F26E4.16, F26F12.11, F26F12.15, F26F12.3, F26F2.7, F26F4.14, F28C10.3, F28D1.13, F29C4.9, F29D10.6, F29D10.7, F29G9.10, F30H5.4, F31F7.1, F31F7.5, F31F7.6, F32A11.1, F32A5.8,
F32B6.14, F32D8.13, F32D8.14, F32D8.5, F33C8.7, F33C8.9, F33G12.6, F35A5.8, F35G2.3, F36A2.7, F36A2.9, F36H1.13, F37F2.2, F37F2.4, F38A1.8, F38E1.6, F38E11.25, F38G1.t2, F39B2.14, F39C12.1, F40B5.2, F41D9.t3, F42D1.5, F42D1.7, F42G8.16,
F43D2.7, F44A6.4, F44E2.8, F44E2.9, F44E7.13, F44E7.17, F44E7.4, F44E7.5, F44E7.9, F45B8.9, F45D3.15, F46F2.12, F47B7.10, F47B7.2, F47G4.13, F47G4.9, F47G6.t1, F47H4.2, F48A11.4, F48C5.7, F48C5.8, F48D6.5, F48D6.6, F48G7.10, F48G7.4,
F52H2.5, F53A9.8, F53B2.8, F53C11.5, F53C3.6, F53E10.1, F53G12.12, F53G12.15, F53G12.16, F54C9.12, F54C9.14, F54C9.16, F54C9.17, F54C9.3, F54C9.9, F54D10.5, F54D5.7, F54E7.10, F54E7.11, F55A11.1, F55A11.10, F55A11.11, F55A11.13, F55A12.16, F55A12.5,
F55B11.4, F55F3.9, F55H12.7, F55H12.9, F56A12.10, F56A8.10, F56A8.3, F56C4.4, F56C9.10, F56D12.10, F56F10.10, F56G4.6, F56H11.11, F57A10.2, F57B10.17, F57B9.1, F57F5.7, F57F5.t1, F57H12.10, F58A6.1, F58A6.12, F58D5.5, F58E6.8, F58H1.6, F59A2.5,
F59A6.11, F59A7.8, F59B1.2, F59B1.6, F59C12.10, F59C12.11, F59C12.9, F59C12.t3, F59C6.15, F59C6.18, F59C6.19, F59G1.14, famh-136, fars-1, fat-3, fau-1, fbxa-134, fbxa-3, fbxa-33, fbxa-90, fbxb-58, fbxb-72, fbxb-85, fbxc-19, fbxc-23,
fbxl-2, figl-1, fipr-17, fkb-1, fkb-2, fld-1, flr-4, fmo-5, frg-1, frm-10, frm-4, fum-1, fust-1, gbf-1, gbh-2, gcc-1, gcy-33, gda-1, gdh-1, gen-1, ger-1, gex-3, gldi-4, glit-1, gly-13,
gly-5, gly-9, gmeb-1, gmn-1, gmps-1, gob-1, golg-4, gpap-1, grld-1, gst-1, gst-20, gst-42, gst-43, gstk-1, gtsf-1, gyf-1, H01G02.9, H01M10.1, H04D03.5, H05C05.1, H06I04.11, H06I04.12, H06I04.13, H06I04.8, H06I04.9,
H10E21.1, H14A12.8, H14E04.2, H18N23.2, H36N01.1, H36N01.4, H37A05.6, H41C03.3, haf-3, hat-1, hel-1, hex-3, hgo-1, hil-3, his-37, his-61, his-62, his-67, his-68, hmg-6, hmit-1.3, hphd-1, hpo-15, hpo-18, hpo-29,
hpo-34, hpo-9, hpr-17, hprt-1, hrg-11.2, hrg-3, hrpa-1, hrpk-1, hrpu-1, hrpu-2, hsp-1, hsp-3, hsp-4, hsp-6, hsp-60, hsp-90, hsr-9, hst-2, hyl-2, hyls-1, icd-1, idhg-1, idhg-2, ifbp-1, ifc-2,
ife-2, iff-2, ify-1, ile-1, ile-2, ima-2, imb-1, imb-3, immp-1, immt-1, imp-2, ins-39, intk-1, ints-1, ints-11, ints-2, ints-4, inx-15, inx-16, ipla-1, ipla-2, ipla-3, iscu-1, islo-1, isp-1,
jtr-1, K01A11.7, K01A11.8, K01G5.10, K02A11.7, K02B12.11, K02C4.2, K02C4.8, K02D10.4, K02D10.8, K02E2.11, K02F2.11, K02F3.2, K03H9.8, K04F10.1, K04G7.1, K05C4.2, K05F1.6, K06H7.2, K07A9.5, K07C11.11, K07D4.1, K07D4.2, K07E3.1, K07E3.4,
K08B12.6, K08B12.7, K08B5.t1, K08D12.3, K08E5.10, K08F11.7, K09F5.9, K09G1.1, K10D2.5, K11D2.4, K11D9.3, K11H12.12, K11H12.13, K11H12.8, K12B6.9, K12H4.5, K12H4.7, kbp-4, kbrl-1, kel-1, kgb-1, kin-1, kin-14, klp-11, klp-18,
knl-3, kola-4, ksr-2, lact-9, larp-1, larp-5, lbp-3, lbp-7, lbp-9, lec-1, lec-10, lec-4, lec-6, lec-9, lem-2, let-754, lfe-2, lgc-25, lgg-1, lgg-2, lgg-3, lgmn-1, lhgd-1, lin-28, lin-35,
lin-38, lin-46, lin-53, lin-54, lin-7, lin-9, linc-100, linc-108, linc-118, linc-125, linc-135, linc-2, linc-22, linc-44, linc-50, linc-54, linc-60, linc-73, linc-78, linc-81, linc-84, linc-91, linc-92, lipl-5, lit-1,
LLC1.120, lntl-1, lro-1, lsm-6, lst-5, lst-6, ltah-1.2, lys-8, M01E5.3, M01F1.4, M01H9.3, M02F4.12, M02F4.t1, M02F4.t2, M03C11.3, M106.6, M117.11, M117.12, M28.13, maa-1, madf-2, mak-2, malt-1, manf-1, mans-1,
mans-3, marb-1, marc-6, mbf-1, mcd-1, mcm-2, mcm-3AP, mcm-4, mcm-7, mcrs-1, mcu-1, mdt-18, mdt-19, mdt-22, mel-26, metl-1, mex-1, mff-2, mfsd-13.1, mfsd-8.1, mib-1, micu-1, micu-3, mig-5, mir-2214,
mir-243, mir-253, mir-354, mir-4920, mir-52, mir-54, mir-55, mir-5549, mir-5551, mir-5595, mir-56, mir-77, mir-8186.2, mir-83, mir-90, misc-1, mlcd-1, mlk-1, mmad-1, mob-2, mog-4, mpdu-1, mppb-1, mrck-1, mrp-2,
mrp-5, mrpl-1, mrpl-12, mrpl-15, mrpl-23, mrpl-35, mrpl-37, mrpl-49, mrpl-55, mrpr-1, mrps-16, mrps-17, mrps-24, mrps-28, mrps-31, mtcu-2, mtm-6, myrf-1, nac-3, nap-1, nas-29, nasp-2, nbet-1, ndab-2, ndk-1,
ndua-2, ndua-8, nduc-2, nduf-11, nduf-2.2, ndus-8, nep-26, ngat-1, nhl-2, nhr-104, nhr-105, nhr-132, nhr-142, nhr-201, nhr-202, nhr-35, nhr-50, nhr-56, nhr-68, nhr-69, nhr-71, nhr-79, nhr-80, nhr-85, nhr-87,
nhr-97, nipa-1, nipi-3, nkb-3, nmat-2, nol-58, nos-3, nosr-1, npp-13, npp-18, npp-20, npp-3, npp-8, npp-9, nprt-1, nra-2, nrde-2, nrfl-1, nrsn-1, nse-4, nsf-1, nspa-9, nspc-17, nspg-9, nstp-4,
nstp-6, ntl-11, nucb-1, nuo-1, nurf-1, nxt-1, oac-54, oatr-1, obr-4, ocr-3, oga-1, orc-5, osta-3, ostb-1, ostd-1, ostf-4, otub-2, pabp-2, pak-2, pals-22, pals-31, paqr-1, par-2, par-5, pas-4,
pash-1, pbs-1, pcaf-1, pcf-11, pck-2, pcmd-1, pcn-1, pcp-1, pcrg-1, pde-12, pdhk-2, pdi-1, pdi-2, pdi-3, pdi-6, pdtf-1, pept-1, perm-3, pfd-1, pfd-4, pghm-1, pgp-1, pgph-3, phaf-1, phb-2,
phdh-1, phf-14, phip-1, pho-9, picd-1, pig-1, pigm-1, piit-1, pinn-1, pitp-1, pix-1, pkc-3, pld-1, plp-2, plpp-1.3, pms-2, pnk-1, polh-1, popl-1, ppfr-1, pph-4.1, pph-5, ppm-1.A, ppm-1.G, ppm-2,
pqn-20, pqn-21, pqn-27, pqn-51, pqn-53, pqn-70, praf-3, prel-3, pri-2, prp-19, prp-40, prp-8, prx-6, psf-1, ptpn-22, ptrn-1, puf-9, pus-1, pycr-1, pyk-2, R01B10.7, R03E1.t1, R03E1.t2, R03G5.6, R03G8.4,
R04A9.t1, R04E5.17, R04E5.9, R04E5.t3, R04E5.t6, R04F11.2, R04F11.5, R05D7.9, R05F9.14, R05G6.5, R06C1.4, R07B7.10, R07B7.20, R07E5.16, R106.8, R107.5, R10E11.10, R10E11.5, R11.t1, R11.t2, R11.t3, R11E3.1, R12C12.13, R12C12.6, R148.3,
R151.11, R151.12, R160.11, R166.2, R186.3, R186.8, R53.11, R53.4, R53.9, rab-1, rab-11.1, rab-14, rab-18, rab-3, rab-5, rab-7, rabn-5, rad-54.L2, rae-1, ran-5, rbbp-5, rbc-2, rbd-1, rbg-1, rbg-2,
rbg-3, rbm-39, rbm-5, rcor-1, reps-1, rfc-4, rfgp-1, rfgp-2, rgs-5, rheb-1, rib-2, ribo-1, riok-1, rmd-2, rme-4, rncs-1, rnf-1, rnh-2, rom-5, romo-1, rpa-2, rpb-11, rpb-3, rpl-10L, rpl-11.2,
rpl-12, rpl-14, rpl-15, rpl-18, rpl-18A, rpl-22, rpl-23, rpl-23A.2, rpl-28, rpl-29, rpl-3, rpl-31, rpl-32, rpl-35, rpl-36, rpl-36A, rpl-37.1, rpl-37A, rpl-38, rpl-39, rpl-5, rpl-6, rpl-7, rpl-7A, rplp-0,
rplp-2.1, rpn-1, rpn-11, rpn-6.1, rpr-1, rps-12, rps-14, rps-15, rps-15A, rps-17, rps-19, rps-20, rps-21, rps-23, rps-26, rps-27, rps-27A, rps-28, rps-3, rps-4, rps-5, rps-8, rpsa-1, rpt-1, rpt-2,
rsd-3, rskn-1, rsp-1, rsp-2, rsp-3, rsp-6, rsp-7, rsp-8, rsr-1, rte-1, rund-1, ruvb-1, ruvb-2, sac-2, sacm-1L, samt-1, sar-1, sas-5, scav-1, scav-5, scav-6, scc-2, scl-2, sco-1, scpr-1,
scyl-1, sdc-2, sdha-1, sec-22, sec-23, sec-24.1, sec-61.B, sec-61.G, seip-1, sek-3, sel-9, selt-1.1, semo-1, serp-1.1, serp-1.2, set-16, set-21, set-26, set-4, sft-4, sfxn-1.5, sgca-1, sgt-1, simr-1, sip-1,
sir-2.2, ska-3, slc-25A42, slc-25A51, slc-30A9, sld-2, slrp-1, sls-2.1, sls-2.17, sls-2.2, sls-2.4, sls-2.6, sls-2.7, sls-2.8, sluh-7, sly-1, sma-10, sma-2, sma-3, smap-1, smc-3, smd-1, smgl-2, smr-1, smu-1,
smy-2, sna-3, snb-1, snpn-1, snr-2, snr-4, snrp-3, snrp-40.1, snu-13, snu-23, snx-1, sop-2, sop-3, spas-1, spat-2, spcs-3, spd-1, spds-1, spe-46, spe-48, spgt-1, sph-1, spig-18, spin-4, spk-1,
spot-1, spp-14, spp-18, spp-3, spp-5, spp-8, sqd-1, srh-16, srh-269, srh-89, sri-38, sri-5, srlf-7, srp-7, srpa-68, srr-10, srv-1, srz-62, srz-97, stau-1, stc-1, sti-1, stl-1, stt-3, sup-35,
swp-1, swsn-3, swsn-6, syf-2, sym-3, sym-4, syx-5, szy-20, T01B4.7, T01B4.t1, T02C12.8, T02C5.1, T02E1.9, T03E6.13, T03E6.t1, T03F7.14, T03F7.8, T03G6.t1, T04A8.17, T04C12.11, T04C12.18, T04C12.24, T04C12.31, T04C12.8, T05H4.16,
T06C12.16, T06D8.11, T06D8.17, T07A9.12, T07D3.12, T07E3.4, T08B2.13, T08B2.t1, T08B6.64, T08G5.18, T08G5.3, T09B4.14, T09B4.16, T09E11.11, T10B10.11, T10B10.14, T10B10.4, T10B10.t1, T10B10.t2, T10B5.3, T10C6.15, T11F1.10, T11F9.24, T11F9.25, T12D8.5,
T13C5.6, T14G11.1, T16G1.18, T16G1.9, T19B4.8, T19B4.9, T19C3.11, T19E7.25, T19E7.29, T19H12.2, T20B12.12, T20D4.13, T21B4.20, T22C1.12, T22D1.19, T23E1.7, T23F11.10, T23F6.3, T23H4.t1, T24B8.22, T24E12.13, T24G10.2, T24H10.4, T26A5.10, T26A8.6,
T26G10.1, T26H2.15, T27A8.8, T28B11.1, T28B11.14, T28B11.17, T28B11.18, T28B8.1, T28C6.8, T28D6.10, T28D6.13, T28D6.15, T28H10.2, taf-11.1, taf-11.3, tag-123, tag-266, tag-267, tag-280, tag-281, tag-325, tag-340, tag-342, tag-343, tag-353,
tag-52, tag-96, tars-1, tasp-1, tatn-1, tba-2, tbb-1, tbc-14, tbc-18, tbc-20, tbc-3, tbx-2, tdpt-1, tex-2, tfg-1, thoc-7, tiar-2, tif-1A, tim-1, timm-23, tmbi-4, tmed-10, tmem-107, tofu-1, tom-1,
tomm-20, top-2, tos-1, tpp-2, trap-1, trap-2, trap-3, tre-1, trm-1, trm-2A, try-10, try-3, tsr-2, ttc-36, ttc-4, ttc-7, ttm-1, ttr-37, tts-1, tufm-2, txbp-3, txdc-9, uba-2, ubc-6, ubc-7,
ubc-9, ubl-5, ubq-2, ubql-1, ubxn-2, ucr-2.1, ucr-2.2, ufbp-1, ufd-3, uggt-1, uggt-2, ugt-12, ugt-20, ugt-49, ugt-50, ugt-64, ugtp-1, unc-108, unc-11, unc-115, unc-16, unc-23, unc-33, unc-50, unc-69,
unc-80, unc-85, unc-94, uri-1, urm-1, usp-14, usp-39, usp-4, usp28, vdac-1, VF15C11L.1, vha-14, vha-16, vha-3, vha-8, vha-9, vig-1, vnut-1, vpr-1, vps-13D, vps-2, vps-25, vps-28, vps-32.1, vps-51,
vps-60, vps-72, vtip-1, W01G7.4, W02D9.2, W02H5.11, W02H5.17, W02H5.2, W03C9.11, W03C9.5, W03C9.9, W03C9.t1, W03F8.4, W04C9.4, W04D2.14, W04D2.7, W05B2.8, W05B5.1, W06B11.7, W06B11.9, W06D4.3, W06F12.3, W06H8.5, W07E11.1, W07E11.7,
W08E12.7, W08E3.4, W08G11.6, W09C5.12, W09C5.9, W09D6.10, W09D6.5, W09D6.t1, W09D6.t2, W09G10.t3, W09G3.8, WBGene00016275, WBGene00021803, WBGene00195249, wbp-4, wdr-12, wdr-23, wee-1.3, wip-1, wshc-2, wve-1, wwp-1, xbp-1, xnp-1, xpa-1,
xpo-3, Y104H12A.t1, Y105C5A.1268, Y105C5A.1272, Y105C5B.9, Y105E8B.15, Y106G6E.7, Y111B2A.12, Y111B2A.32, Y111B2A.33, Y111B2A.34, Y17G7B.8, Y17G9B.5, Y22D7AL.10, Y24D9A.10, Y24D9A.9, Y25C1A.15, Y25C1A.7, Y25C1A.8, Y25C1A.t1, Y25C1A.t2, Y34B4A.2, Y34D9A.3, Y37A1B.332, Y37A1B.333,
Y37A1B.335, Y37A1B.336, Y37A1B.337, Y37B11A.3, Y37E11AM.2, Y38A10A.10, Y38A10A.8, Y38E10A.22, Y38E10A.24, Y38E10A.t1, Y38F2AL.10, Y38F2AL.12, Y38F2AL.8, Y38F2AR.14, Y38F2AR.16, Y39A1A.21, Y39A1A.22, Y39B6A.3, Y39B6A.37, Y39B6A.43, Y39B6A.5, Y39G8B.2, Y40C5A.20, Y40C7B.4, Y41D4A.4,
Y41D4A.6, Y41D4B.4, Y41E3.1, Y41E3.459, Y42H9AR.1, Y43B11AR.7, Y43F8B.2, Y43F8C.22, Y45G12B.2, Y46E12BL.2, Y46G5A.18, Y47H9C.8, Y48A6B.3, Y48A6C.4, Y49E10.34, Y50D4C.5, Y50D7A.8, Y51A2D.13, Y51F10.7, Y53C12B.1, Y53F4B.39, Y53F4B.47, Y53G8AM.8, Y54F10AL.1, Y54G11A.17,
Y54G11A.7, Y54G2A.45, Y54G2A.52, Y54G2A.58, Y54G2A.70, Y54G2A.t3, Y55F3AR.2, Y55F3BR.17, Y55F3BR.9, Y57A10A.14, Y59E9AL.36, Y62F5A.12, Y65B4A.8, Y65B4BR.10, Y67A10A.14, Y67D8C.16, Y67H2A.2, Y71F9AL.21, Y71F9AM.7, Y71G12B.13, Y71G12B.37, Y71G12B.44, Y71H2AM.20, Y73B6BL.282, Y73B6BL.284,
Y73E7A.1, Y74C9A.6, Y75B12B.16, Y75B8A.18, Y75B8A.19, Y75B8A.23, Y75B8A.31, Y75B8A.7, Y77E11A.7, Y7A9D.62, Y7A9D.63, Y7A9D.65, Y7A9D.t2, Y82E9BR.27, Y82E9BR.3, Y82E9BR.30, Y82E9BR.t1, Y87G2A.1, Y87G2A.18, Y94H6A.3, Y97E10AR.1, ZC328.3, ZC47.8, zfp-3, zfr-1,
zip-2, zip-4, zipt-9, ZK1290.22, ZK1290.5, ZK1307.1, ZK1307.8, ZK154.t5, ZK265.11, ZK285.2, ZK40.7, ZK524.4, ZK54.3, ZK546.18, ZK546.20, ZK596.2, ZK632.9, ZK669.5, ZK829.13, ZK829.7, ZK856.5, ZK858.6, ZK899.10, ZK899.9, ZK899.t1,
ZK970.10, ZK994.7, ZK994.t2, znf-598, ztf-13, zwl-1, zyg-11
